Gene set: GOBP_REGULATION_OF_PROTEIN_CONTAINING_COMPLEX_DISASSEMBLY
Species: Mus musculus
Database: MSigDB 2026.2.Mm, GO biological process
Description: regulation of protein-containing complex disassembly
Exact source: GO:0043244

Members (136):
- Actn2 (actinin alpha 2)
- Add1 (adducin 1)
- Add2 (adducin 2)
- Add3 (adducin 3)
- Adrb2 (adrenergic receptor, beta 2)
- Apc (APC, WNT signaling pathway regulator)
- Apc2 (APC regulator of WNT signaling pathway 2)
- Arhgef2 (Rho/Rac guanine nucleotide exchange factor 2)
- Arpc2 (actin related protein 2/3 complex, subunit 2)
- Asph (aspartate-beta-hydroxylase)
- Atg12 (autophagy related 12)
- Atg5 (autophagy related 5)
- Atxn7 (ataxin 7)
- Aurkb (aurora kinase B)
- Avil (advillin)
- Bbof1 (basal body orientation factor 1)
- Bmerb1 (bMERB domain containing 1)
- Bnip3 (BCL2/adenovirus E1B interacting protein 3)
- Calcoco2 (calcium binding and coiled-coil domain 2)
- Camsap1 (calmodulin regulated spectrin-associated protein 1)
- Camsap2 (calmodulin regulated spectrin-associated protein family, member 2)
- Camsap3 (calmodulin regulated spectrin-associated protein family, member 3)
- Capg (capping actin protein, gelsolin like)
- Capza1 (capping actin protein of muscle Z-line subunit alpha 1)
- Capza1b (capping actin protein of muscle Z-line subunit alpha 1B)
- Capza2 (capping actin protein of muscle Z-line subunit alpha 2)
- Capza3 (capping actin protein of muscle Z-line subunit alpha 3)
- Capzb (capping actin protein of muscle Z-line subunit beta)
- Carmil1 (capping protein regulator and myosin 1 linker 1)
- Carmil2 (capping protein regulator and myosin 1 linker 2)
- Ccdc88c (coiled-coil domain containing 88C)
- Cfl1 (cofilin 1, non-muscle)
- Cfl2 (cofilin 2, muscle)
- Cib1 (calcium and integrin binding 1)
- Ckap2 (cytoskeleton associated protein 2)
- Ckap2l (cytoskeleton associated protein 2-like)
- Clasp1 (CLIP associating protein 1)
- Clasp2 (CLIP associating protein 2)
- Clec16a (C-type lectin domain family 16, member A)
- Cln3 (CLN3 lysosomal/endosomal transmembrane protein, battenin)
- Cracd (capping protein inhibiting regulator of actin)
- Diaph3 (diaphanous related formin 3)
- Dstn (destrin)
- Eml4 (echinoderm microtubule associated protein like 4)
- Eps8 (EGFR pathway substrate 8)
- Etf1 (eukaryotic translation termination factor 1)
- Evl (Ena-vasodilator stimulated phosphoprotein)
- F2rl1 (F2R like trypsin receptor 1)
- Fgf13 (fibroblast growth factor 13)
- Flii (flightless I actin binding protein)
- Fyco1 (FYVE and coiled-coil domain containing 1)
- Gas2l1 (growth arrest-specific 2 like 1)
- Gas2l2 (growth arrest-specific 2 like 2)
- Gsn (gelsolin)
- Gspt1 (G1 to S phase transition 1)
- Hdac6 (histone deacetylase 6)
- Hdgfl3 (HDGF like 3)
- Htr1a (5-hydroxytryptamine (serotonin) receptor 1A)
- Igf1r (insulin-like growth factor I receptor)
- Igtp (interferon gamma induced GTPase)
- Insr (insulin receptor)
- Irak3 (interleukin-1 receptor-associated kinase 3)
- Irgm1 (immunity-related GTPase family M member 1)
- Irgm2 (immunity-related GTPase family M member 2)
- Jmjd4 (jumonji domain containing 4)
- Katnb1 (katanin p80 (WD40-containing) subunit B 1)
- Kif21a (kinesin family member 21A)
- Lima1 (LIM domain and actin binding 1)
- Lmod1 (leiomodin 1 (smooth muscle))
- Lmod2 (leiomodin 2 (cardiac))
- Lmod3 (leiomodin 3 (fetal))
- Map1a (microtubule-associated protein 1 A)
- Map1b (microtubule-associated protein 1B)
- Map1s (microtubule-associated protein 1S)
- Map2 (microtubule-associated protein 2)
- Map6d1 (MAP6 domain containing 1)
- Mid1 (midline 1)
- Mid1ip1 (Mid1 interacting protein 1 (gastrulation specific G12-like (zebrafish)))
- Mtpn (myotrophin)
- Nav3 (neuron navigator 3)
- Nes (nestin)
- Oga (O-GlcNAcase)
- Ogfod1 (2-oxoglutarate and iron-dependent oxygenase domain containing 1)
- Pdxp (pyridoxal (pyridoxine, vitamin B6) phosphatase)
- Per2 (period circadian clock 2)
- Phf23 (PHD finger protein 23)
- Pik3ca (phosphatidylinositol-4,5-bisphosphate 3-kinase catalytic subunit alpha)
- Plek (pleckstrin)
- Plekhh2 (pleckstrin homology, MyTH4 and FERM domain containing H2)
- Ppp1ca (protein phosphatase 1 catalytic subunit alpha)
- Ppp1r10 (protein phosphatase 1, regulatory subunit 10)
- Prr3 (proline-rich polypeptide 3)
- Rdx (radixin)
- Rp1 (retinitis pigmentosa 1 (human))
- Rubcn (RUN domain and cysteine-rich domain containing, Beclin 1-interacting protein)
- Scaf4 (SR-related CTD-associated factor 4)
- Scaf8 (SR-related CTD-associated factor 8)
- Scin (scinderin)
- Sema5a (sema domain, seven thrombospondin repeats (type 1 and type 1-like), transmembrane domain (TM) and short cytoplasmic domain, (semaphorin) 5A)
- Setx (senataxin)
- Sh3bp1 (SH3-domain binding protein 1)
- Shfl (shiftless antiviral inhibitor of ribosomal frameshifting)
- Shisa5 (shisa family member 5)
- Shroom2 (shroom family member 2)
- Smcr8 (Smith-Magenis syndrome chromosome region, candidate 8 homolog (human))
- Spast (spastin)
- Specc1l (sperm antigen with calponin homology and coiled-coil domains 1-like)
- Spef1 (sperm flagellar 1)
- Stmn2 (stathmin-like 2)
- Svil (supervillin)
- Swap70 (SWA-70 protein)
- Taok1 (TAO kinase 1)
- Tbc1d25 (TBC1 domain family, member 25)
- Tecpr1 (tectonin beta-propeller repeat containing 1)
- Tmem39a (transmembrane protein 39a)
- Tmod1 (tropomodulin 1)
- Tmod2 (tropomodulin 2)
- Tmod3 (tropomodulin 3)
- Tmod4 (tropomodulin 4)
- Tnf (tumor necrosis factor)
- Tom1 (target of myb1 trafficking protein)
- Tpm1 (tropomyosin 1, alpha)
- Tpx2 (TPX2, microtubule-associated)
- Trim54 (tripartite motif-containing 54)
- Trpv4 (transient receptor potential cation channel, subfamily V, member 4)
- Ttbk2 (tau tubulin kinase 2)
- Twf1 (twinfilin actin binding protein 1)
- Twf2 (twinfilin actin binding protein 2)
- Ubqln4 (ubiquilin 4)
- Upf1 (UPF1 RNA helicase and ATPase)
- Vil1 (villin 1)
- Vill (villin-like)
- Wdr1 (WD repeat domain 1)
- Wdr47 (WD repeat domain 47)
- Wnk1 (WNK lysine deficient protein kinase 1)
- Zmpste24 (zinc metallopeptidase, STE24)
